Organism: Rattus norvegicus
Source: Gene Ontology annotations
Aspect: biological process
Evidence codes: ISO sequence orthology

Genes annotated directly (2):
- Celsr1 (cadherin, EGF LAG seven-pass G-type receptor 1): acts upstream of or within, ISO
- Vangl2 (VANGL planar cell polarity protein 2): acts upstream of or within, ISO

GO term: planar dichotomous subdivision of terminal units involved in lung branching morphogenesis
The process in which a lung bud bifurcates parallel to the plane of the previous bud.
Identifier: GO:0060489
Parent terms: is a dichotomous subdivision of terminal units involved in lung branching
